# frontotemporal dementia 2

Organism: Xenopus tropicalis
Source: Alliance of Genome Resources disease annotations
Evidence codes: IEA electronic annotation

A frontotemporal dementia characterized by variable phenotypic expression typically including social, behavioral, or language deterioration, rather than memory or motor deficits and the presence of TARDBP-positive inclusions that has material basis in mutation in the GRN gene on chromosome 17q21.31.

Associated genes (2):
- tardbp (TAR DNA binding protein): implicated via orthology, IEA based on TARDBP (Hsa), Tardbp (Mmu)
- grn (granulin): marker via orthology, IEA based on GRN (Hsa) | implicated via orthology, IEA based on GRN (Hsa), Grn (Mmu)

Identifier: DOID:0060672
Synonyms: frontotemporal dementia with TDP43 inclusions, GRN-related; frontotemporal lobar degeneration with ubiquitin positive inclusions; FTD2; FTD-GRN; FTD-PGRN; FTDU
Parent terms: is a autosomal dominant disease; is a autosomal recessive disease; is a frontotemporal dementia
